# Keratoconjunctivitis

Organism: Homo sapiens
Source: Harmonizome dataset DISEASES Text-mining Gene-Disease Association Evidence Scores 2025
Set type: disease
Association: gene-disease associations from automated text-mining of biomedical literature
Measurement: association by text-mining

Genes (279):
PLD3, IL4, RNASE3, IL13, CD4, IL5, MUC5AC, IFNG, IL6, CD46, CCL11, TNF, NGF, IL1B, CXCL8, LTF, IL17A, CCL24, LACRT, IL2, CD8A, AIRE, IL10, TAC1, MUC16,
MMP9, TGFB1, TSLP, CXADR, IL1A, MUC4, CCL17, ICAM1, MINK1, PRG2, DSG2, LCN1, IFNA1, IL3, CCL5, IL33, ALB, KRT3, IFNA2, ACE2, FN1, VIPR1, EGF, MUC1, FLG,
TNFSF4, TRIM21, FLG2, CCL2, PSEN2, IL22, TLR4, PRR4, CMA1, TSHR, HRH1, TLR2, IFNW1, CXCL10, MMP1, KRT12, CSF2, HRH4, PTPRC, CCL20, VSX1, MMP3, CRP, CCR3, TRPV1,
DBT, SCGB2A1, TLR9, RNASE2, FOXP3, IL4R, IL9, MUC7, CXCL1, CAMP, IFNB1, CD86, TLR3, POSTN, PXDN, PXDNL, IL17F, TMPRSS2, TRPM8, VIP, IL7, LYZL1, VCAM1, CCL26, SSB,
GAPDH, CXCL9, FGF7, SIGLEC8, ADSS2, NELFCD, IL18, CD80, TRPA1, TGFB2, TNFSF13B, IFNA17, CST4, INS, LGALS3, CD40, CD68, ITGAX, IFNA8, MMP2, IFNA5, IL31, SPDEF, EPX, IFNA4,
TIMP1, KERA, IFNA7, IFNA16, IFNA14, IFNA21, IFNA10, IFNA6, CXCR3, IFNA13, IL16, PTGFR, NLRP5, IGF1, MPO, KCNRG, CCL3, RBP3, MBTPS2, TMSB4X, GYPC, MYD88, TNFRSF4, CCL22, ITGAM,
MMP10, ACE, MMP8, TNFRSF25, CCR5, FGF10, PAX6, LYZ, CXCL11, FGF6, NECTIN1, MXI1, AOC1, FERMT1, NFKB1, BDNF, C3, MUC20, TLR7, DEFB4A, CNTF, IL13RA1, FGF3, CCR7, NGFR,
FGF5, MMP13, ZNF469, FGF22, FGF4, FGF16, KRT10, FGF20, FGF17, THBS1, CCL4, FGF18, MUC5B, FGF9, TLR5, ADCY10, ERVW-1, FOLR1, TGM4, PIP, FGF8, SPTAN1, TJP1, PTGDR2, FGF2,
ACTB, ABCA7, KRT4, GPR35, NTRK1, CLC, CSF3, GPT, EGFR, CCR6, CCRL2, ELN, PDILT, KITLG, PIEZO2, IVL, KIF21A, AKT1, OCLN, CCL18, CASP1, FCGR3A, OPRPN, SYK, STAT3,
MYOC, TG, SELE, ANXA1, ASIC3, CD1A, PLG, ARHGEF6, DR1, CD1C, TCF3, ERVFRD-1, ERV3-1, JUN, STAT6, NLRP3, KRT14, CD40LG, FCGR3B, NUDT10, DCD, SERPINA1, CCL15, SRC, CLEC7A,
SCGB1D1, CHIA, MUC19, MUC2, HGF, TGM1, TLR1, HBEGF, CXCR4, CD28, TLR8, TGFBI, NOC3L, FCER2, LTB4R, DMBT1, JAK1, CD34, DST, HPX, H2BC21, AZGP1, FASLG, C1QL2, CRLF2,
KRT13, CCL23, CD1B, SCG3
